Organism: Homo sapiens
Source: miEAA, GO Annotations indirect mature

microRNAs (141):
- hsa-let-7e-5p
- hsa-miR-103a-3p
- hsa-miR-106a-5p
- hsa-miR-106b-5p
- hsa-miR-107
- hsa-miR-1178-3p
- hsa-miR-1247-3p
- hsa-miR-125a-5p
- hsa-miR-125b-5p
- hsa-miR-1273h-5p
- hsa-miR-1279
- hsa-miR-130b-3p
- hsa-miR-149-3p
- hsa-miR-153-5p
- hsa-miR-16-5p
- hsa-miR-17-5p
- hsa-miR-1825
- hsa-miR-185-3p
- hsa-miR-186-3p
- hsa-miR-188-5p
- hsa-miR-197-3p
- hsa-miR-20a-5p
- hsa-miR-20b-5p
- hsa-miR-216a-5p
- hsa-miR-218-2-3p
- hsa-miR-222-3p
- hsa-miR-224-3p
- hsa-miR-302c-3p
- hsa-miR-30b-3p
- hsa-miR-30c-1-3p
- hsa-miR-30c-2-3p
- hsa-miR-3133
- hsa-miR-3138
- hsa-miR-3152-3p
- hsa-miR-335-3p
- hsa-miR-335-5p
- hsa-miR-33a-3p
- hsa-miR-340-3p
- hsa-miR-345-3p
- hsa-miR-34a-5p
- hsa-miR-3609
- hsa-miR-3646
- hsa-miR-3675-5p
- hsa-miR-3688-3p
- hsa-miR-3689a-3p
- hsa-miR-3689b-3p
- hsa-miR-3689c
- hsa-miR-3689d
- hsa-miR-4283
- hsa-miR-4305
- hsa-miR-4319
- hsa-miR-4425
- hsa-miR-4473
- hsa-miR-4489
- hsa-miR-4517
- hsa-miR-4520-3p
- hsa-miR-4524a-3p
- hsa-miR-4656
- hsa-miR-4661-3p
- hsa-miR-4670-3p
- hsa-miR-4694-3p
- hsa-miR-4728-5p
- hsa-miR-4732-3p
- hsa-miR-4735-5p
- hsa-miR-4766-3p
- hsa-miR-4775
- hsa-miR-4777-5p
- hsa-miR-4796-3p
- hsa-miR-5007-3p
- hsa-miR-5011-5p
- hsa-miR-505-5p
- hsa-miR-5093
- hsa-miR-512-3p
- hsa-miR-513c-5p
- hsa-miR-514b-5p
- hsa-miR-5186
- hsa-miR-518d-5p
- hsa-miR-518e-5p
- hsa-miR-518f-5p
- hsa-miR-5190
- hsa-miR-519a-5p
- hsa-miR-519b-5p
- hsa-miR-519c-5p
- hsa-miR-519d-3p
- hsa-miR-520c-5p
- hsa-miR-520f-3p
- hsa-miR-522-3p
- hsa-miR-522-5p
- hsa-miR-523-5p
- hsa-miR-526a-5p
- hsa-miR-526b-3p
- hsa-miR-545-3p
- hsa-miR-548ah-5p
- hsa-miR-548as-3p
- hsa-miR-548av-3p
- hsa-miR-548c-3p
- hsa-miR-548g-3p
- hsa-miR-548p
- hsa-miR-548u
- hsa-miR-553
- hsa-miR-5583-3p
- hsa-miR-5584-5p
- hsa-miR-5692a
- hsa-miR-584-5p
- hsa-miR-590-3p
- hsa-miR-6079
- hsa-miR-6134
- hsa-miR-615-3p
- hsa-miR-630
- hsa-miR-633
- hsa-miR-636
- hsa-miR-670-5p
- hsa-miR-671-5p
- hsa-miR-6750-5p
- hsa-miR-6779-5p
- hsa-miR-6780a-5p
- hsa-miR-6785-5p
- hsa-miR-6788-5p
- hsa-miR-6799-5p
- hsa-miR-6822-5p
- hsa-miR-6828-5p
- hsa-miR-6851-5p
- hsa-miR-6866-3p
- hsa-miR-6869-5p
- hsa-miR-6883-5p
- hsa-miR-7106-5p
- hsa-miR-7161-5p
- hsa-miR-758-5p
- hsa-miR-7705
- hsa-miR-7973
- hsa-miR-8071
- hsa-miR-8081
- hsa-miR-8087
- hsa-miR-887-5p
- hsa-miR-889-3p
- hsa-miR-92a-1-5p
- hsa-miR-92a-3p
- hsa-miR-93-5p
- hsa-miR-941
- hsa-miR-9500
- hsa-miR-96-3p

microRNA set: regulation of growth (GO:0040008)
